Organism: Homo sapiens
Source: Enrichr library DisGeNET
Set type: genes associated with a disease
Resource: https://www.disgenet.org

Genes (965):
AAAS, AARS1, ABAT, ABCB7, ABCC8, ACADM, ACADS, ACADSB, ACAT2, ACD, ACOX1, ACOX2, ACSF3, ACTA1, ACTB, ACTG1, ACY1, ADAMTSL2, ADAR, ADD3, ADGRG1, ADK, ADNP, ADSL, AFF4,
AFG2A, AHCY, AHDC1, AHI1, AIMP1, AKT1, ALDH18A1, ALDH5A1, ALDH6A1, ALDH7A1, ALG1, ALG11, ALG13, ALG2, ALG3, ALG6, ALG9, ALMS1, ALX4, AMPD2, ANK1, ANKLE2, ANKRD11, AP1S1, AP1S2,
AP3B2, AP4B1, AP4E1, AP4M1, AP4S1, AP5Z1, APC2, APP, ARFGEF2, ARG1, ARHGAP31, ARID1A, ARID1B, ARID2, ARL13B, ARMC9, ARNT2, ARSL, ARV1, ARVCF, ARX, ASL, ASNS, ASPA, ASPM,
ASPNAT, ASS1, ASXL1, ASXL2, ATAD3A, ATCAY, ATP1A3, ATP6V0A2, ATP6V1A, ATP6V1E1, ATP7A, ATPAF2, ATRX, AUH, AUTS2, B3GALNT2, B3GALT6, B3GLCT, B4GALT1, B4GALT7, B4GAT1, B9D1, BBS1, BBS2, BBS4,
BCAP31, BCL11A, BCL11B, BCR, BCS1L, BMP2, BMP4, BMPER, BOLA3, BRAF, BRAT1, BRCA2, BRF1, BRIP1, BRPF1, BTD, BUB1, BUB1B, BUB3, C12orf57, CA2, CACNA1A, CACNA1C, CACNA1D, CAD,
CAMKMT, CAMTA1, CARS2, CASK, CBL, CC2D1A, CC2D2A, CCDC174, CCDC22, CCDC88A, CCND2, CD96, CDC45, CDCA7, CDH23, CDK13, CDK5, CDK5RAP2, CDK6, CDKL5, CDON, CEP104, CEP120, CEP135, CEP152,
CEP164, CEP290, CEP41, CEP57, CEP63, CERT1, CHAMP1, CHD2, CHD7, CHMP1A, CHRNA7, CHST14, CIB2, CIT, CKAP2L, CLCN4, CLIC2, CLP1, CLPB, CNNM2, COA5, COA7, COA8, COG1, COG2,
COG4, COG6, COL11A2, COL3A1, COL4A1, COL4A2, COL5A1, COLEC11, COMT, COQ7, COQ9, CORO1A, COX10, COX14, COX15, COX20, COX4I2, COX6B1, COX7B, CPAP, CPLANE1, CPLX1, CPS1, CRBN, CRKL,
CRPPA, CSNK2A1, CSPP1, CTBP1, CTC1, CTCF, CTDP1, CTNNB1, CWC27, CWF19L1, CYB5R3, CYP2U1, D2HGDH, DAG1, DCPS, DDC, DDHD2, DDOST, DDR2, DDX11, DEAF1, DHCR7, DHFR, DHTKD1, DIS3L2,
DKC1, DLAT, DLD, DLG3, DMD, DNA2, DNAJC12, DNAJC21, DNM1L, DNMT3B, DOCK6, DOCK7, DOCK8, DPAGT1, DPH1, DPM2, DPYD, DUOX2, DUOXA2, DVL1, DYM, EARS2, EBF3, EBP, ECHS1,
EDNRB, EED, EEF1A2, EFL1, EFNB1, EFTUD2, EHMT1, EIF2AK3, EIF2S3, EIF4A3, ELAC2, EML1, EP300, EPG5, ERCC1, ERCC2, ERCC3, ERCC4, ERCC5, ERMARD, ESCO2, ETHE1, EXOSC3, EXOSC8, EXT2,
EYA1, EZH2, FAM111A, FAM20C, FANCA, FANCB, FANCC, FANCD2, FANCE, FANCF, FANCG, FANCI, FANCL, FANCM, FAR1, FARS2, FASTKD2, FBXL4, FGFR1, FGFR2, FGFR3, FGFRL1, FH, FIBP, FIG4,
FKRP, FKTN, FLCN, FLI1, FLII, FLNA, FMN2, FMR1, FOXE1, FOXRED1, FRA16E, FRMD4A, FRMPD4, FRRS1L, FTO, FTSJ1, FUCA1, GABRA1, GABRB1, GABRB3, GABRD, GAD1, GALE, GAMT, GATA4,
GATA6, GATM, GBA1, GCH1, GCK, GDI1, GFER, GJC2, GK, GLI2, GLIS3, GLYCTK, GM2A, GMPPA, GMPPB, GNAO1, GNB1, GNB5, GNE, GP1BB, GPR88, GPT2, GRID2, GRIK2, GRIN2B,
GRIN2D, GRM1, GTPBP3, H1-4, H19, HACE1, HADHA, HADHB, HDAC4, HDAC8, HELLS, HERC1, HERC2, HESX1, HIBCH, HIKESHI, HIRA, HIVEP2, HLCS, HMGA2, HMGB3, HNMT, HNRNPH2, HNRNPK, HNRNPU,
HRAS, HSD17B10, HSD17B4, HSPD1, HYCC1, HYLS1, HYMAI, IARS1, IDH2, IDUA, IER3IP1, IFIH1, IFT54, IGF2, INPP5E, INPP5K, INS, INSR, INVS, IQCB1, IQSEC2, ITCH, ITPR1, IVD, IYD,
JAM3, JMJD1C, KANSL1, KARS1, KAT6A, KAT6B, KATNB1, KATNIP, KCNAB2, KCNB1, KCNH1, KCNJ1, KCNJ10, KCNJ11, KCNQ2, KDM6A, KIAA0586, KIDINS220, KIF11, KIF14, KIF1A, KIF22, KIF2A, KIF5C, KIFBP,
KLHL15, KLHL7, KLLN, KMT2D, KNL1, KPTN, KRAS, KYNU, LAGE3, LAMP2, LARGE1, LARP7, LARS1, LAS1L, LBR, LEMD3, LETM1, LHX3, LHX4, LIG4, LINS1, LIPA, LIPT1, LMAN2L, LMBRD1,
LMNA, LMNB2, LONP1, LRP2, LRPPRC, LTBP4, LTC4S, LYRM7, LYST, LZTFL1, MAD2L2, MAG, MAGEL2, MAN1B1, MAN2B1, MAP2K1, MAP2K2, MAPK1, MARS2, MBOAT7, MBTPS2, MCCC1, MCCC2, MCM4, MCOLN1,
MCPH1, MCTP2, MDH2, MECP2, MED12, MED13L, MED17, MED25, MEGF8, MEIS2, METTL23, MFF, MFSD2A, MFSD8, MGP, MID1, MID2, MIPEP, MKKS, MKRN3, MKRN3-AS1, MKS1, MLYCD, MMAA, MMAB,
MMACHC, MMADHC, MMUT, MNX1, MOGS, MPC1, MPDU1, MPLKIP, MPV17, MRPL3, MSMO1, MT-ATP6, MT-TN, MT-TS1, MTFMT, MTHFR, MTO1, MTR, MTRFR, MTRR, MVK, MYO5A, MYO5B, MYO7A, MYT1L,
NAA10, NACC1, NADK2, NAGA, NALCN, NDE1, NDN, NDST1, NDUFA1, NDUFA10, NDUFA11, NDUFA12, NDUFA2, NDUFA9, NDUFAF1, NDUFAF2, NDUFAF3, NDUFAF4, NDUFAF5, NDUFAF6, NDUFB3, NDUFB9, NDUFS1, NDUFS2, NDUFS3,
NDUFS4, NDUFS6, NDUFS7, NDUFS8, NDUFV1, NDUFV2, NECAP1, NEDD4L, NELFA, NEXMIF, NF1, NFIA, NFU1, NHP2, NKX2-1, NKX2-5, NOP10, NPAP1, NPC1, NPC2, NPHP1, NPHP3, NPHP4, NR2F1, NSD1,
NSD2, NSDHL, NSUN2, NT5C2, NTRK1, NUBPL, NUP107, NUS1, OCLN, OCRL, OFD1, OGDH, OPHN1, OSGEP, OTC, OTUD6B, OTX2, P3H1, PACS1, PAFAH1B1, PAH, PALB2, PAM16, PANK2, PARN,
PAX1, PAX6, PAX8, PC, PCCA, PCCB, PCDH15, PCDH19, PCK1, PCLO, PCNA, PCNT, PDE4D, PDE6D, PDHA1, PDHX, PDP1, PDX1, PEPD, PET100, PEX1, PEX10, PEX11B, PEX12, PEX13,
PEX14, PEX16, PEX19, PEX2, PEX26, PEX3, PEX5, PEX6, PGAP1, PGAP2, PGAP3, PGM3, PHC1, PHF21A, PIBF1, PIEZO1, PIEZO2, PIGG, PIGN, PIGT, PIGW, PIGY, PIK3CA, PIK3R2, PLA2G6,
PLAGL1, PLG, PLK4, PLOD3, PLP1, PLPBP, PMM2, PMPCA, PNPO, POGZ, POLA1, POLG, POLR1C, POLR3A, POLR3B, POMGNT1, POMGNT2, POMK, POMT1, POMT2, POU1F1, PPM1B, PPM1D, PPP1CB, PPP2R1A,
PPP2R5D, PPT1, PQBP1, PRDM16, PREPL, PRF1, PRKAR1A, PRKD1, PRMT7, PROC, PRODH, PROP1, PRPS1, PSAP, PSAT1, PSPH, PTCH1, PTDSS1, PTEN, PTRH2, PTS, PUF60, PURA, PUS3, PWAR1,
PWRN1, PYCR1, PYCR2, QARS, QDPR, RAB18, RAB3GAP1, RAB3GAP2, RAD21, RAD51, RAD51C, RAF1, RAI1, RARS1, RARS2, RBM10, RDH11, RERE, RET, RFT1, RFWD3, RLIM, RMND1, RNU4ATAC, ROR2,
RPGRIP1L, RPIA, RPL35A, RPS28, RREB1, RTEL1, RXYLT1, SAMD9, SAMHD1, SASS6, SATB2, SBDS, SC5D, SCN1A, SCN1B, SCN2A, SCN8A, SCO1, SCO2, SDCCAG8, SDHA, SDHB, SDHC, SDHD, SEC23B,
SEC24C, SEMA3E, SEPSECS, SERAC1, SETD2, SETD5, SH2B1, SHROOM4, SIK1, SIL1, SIM1, SIN3A, SIX3, SIX6, SKI, SLC12A1, SLC12A5, SLC12A6, SLC13A5, SLC16A1, SLC17A5, SLC18A2, SLC1A2, SLC1A4, SLC25A1,
SLC25A12, SLC25A15, SLC25A20, SLC25A22, SLC25A26, SLC25A46, SLC26A4, SLC2A1, SLC2A2, SLC33A1, SLC35A2, SLC35A3, SLC39A8, SLC3A1, SLC46A1, SLC5A5, SLC6A17, SLC6A19, SLC6A3, SLC6A8, SLC6A9, SLC9A6, SLX4, SMAD4, SMARCA2,
SMARCA4, SMARCB1, SMARCE1, SMC1A, SMC3, SMG9, SMO, SMPD1, SNAP25, SNAP29, SNHG14, SNIP1, SNORD115-1, SNORD116-1, SNORD118, SNRPN, SNX14, SOBP, SON, SOX10, SOX11, SOX2, SOX3, SOX5, SPART,
SPECC1L, SPINK5, SPR, SPTBN2, SRCAP, SRP54, SSR4, ST3GAL5, STAT3, STIL, STRADA, STS, STT3A, STT3B, STX3, SUCLA2, SUCLG1, SUMF1, SUOX, SURF1, SUZ12, SYNGAP1, SYT14, SZT2, TACO1,
TAF1, TAF13, TAF2, TAF6, TARS2, TBC1D20, TBC1D24, TBCD, TBCE, TBL1XR1, TBX1, TCF4, TCTN1, TCTN2, TCTN3, TECPR2, TELO2, TERC, TERT, TFAP2B, TG, TGDS, THOC6, TIMMDC1, TINF2,
TMEM126B, TMEM138, TMEM165, TMEM216, TMEM231, TMEM237, TMEM240, TMEM67, TMEM70, TMTC3, TNFRSF11A, TOE1, TP53RK, TPI1, TPO, TPRKB, TRAPPC11, TRAPPC9, TREX1, TRHR, TRIP13, TRMT5, TRNT1, TSC1, TSC2,
TSFM, TSHR, TTC8, TTI2, TUBA8, TUBB, TUBB2A, TUBB2B, TUBB3, TUBG1, TUBGCP4, TUBGCP6, TWIST2, TWNK, TXN2, UBE2T, UBE3A, UBE3B, UFD1, UMPS, UPB1, UQCC2, UQCC3, UQCRQ, USB1,
USH1C, USH1G, USP9X, VAC14, VAX1, VIPAS39, VLDLR, VPS13B, VPS33A, VPS33B, VPS37A, VPS53, VRK1, WASHC4, WASHC5, WDR19, WDR45, WDR62, WDR73, WDR81, WNT1, WNT5A, WRAP53, WWOX, XRCC2,
XRCC4, YME1L1, YWHAE, ZBTB18, ZBTB24, ZC4H2, ZDHHC15, ZFP57, ZIC1, ZIC2, ZMYND11, ZNF148, ZNF423, ZNF592, ZNHIT3

Gene set: Cognitive delay
